Organism: Mus musculus
Source: MSigDB 2026.2.Mm, Mammalian Phenotype Ontology

Members (8):
- Mrgprd (MAS-related GPR, member D)
- Ttn (titin)
- Klf3 (Kruppel-like transcription factor 3 (basic))
- Pitx2 (paired-like homeodomain transcription factor 2)
- Ctsl (cathepsin L)
- Micu2 (mitochondrial calcium uptake 2)
- Fbn1 (fibrillin 1)
- Tnnc1 (troponin C, cardiac/slow skeletal)

Gene list: MP_INCREASED_HEART_LEFT_ATRIUM_SIZE
increased size of the left upper chamber of the heart
Exact source: MP:0008726
